establishment of protein localization
Saccharomyces cerevisiae S288C, Gene Ontology annotations

The directed movement of a protein to a specific location.

Identifier: GO:0045184
Synonyms: establishment of protein localisation; protein positioning; protein recruitment
Parent terms: is a establishment of localization
Child terms with annotated genes: protein targeting (174); protein transport (429); establishment of protein localization to extracellular region (16); establishment of protein localization to organelle (338); establishment of protein localization to membrane (128)
Aspect: biological process
Further genes annotated only to more specific terms: 495
Evidence codes: IDA direct assay; IEA electronic annotation; IMP mutant phenotype; IPI physical interaction

Genes annotated directly (11):
- RFA2 (Rfa2p): involved in, IMP PMID:14702040
- RSR1 (Ras family GTPase RSR1): involved in, IMP (part of mitotic G1 phase; has input CDC24; has target end location incipient cellular bud site) PMID:12058023; IMP (has input CDC24; has target end location incipient cellular bud site) PMID:14988726
- RFA1 (replication factor A subunit protein RFA1): involved in, IPI with RFA2 PMID:2554144
- NIS1 (Nis1p): involved in, IMP (has input RGA1; has target end location cellular bud scar) PMID:29074565
- IST2 (Ist2p): acts upstream of or within, IMP PMID:32327560; IMP PMID:34259806
- SSH1 (Ssh1p): involved in, IEA
- SGO1 (Sgo1p): involved in, IDA (happens during mitotic M phase; has input RTS1; has target end location condensed chromosome, centromeric region) PMID:25236599; IMP (has input RTS1) PMID:25236599
- LCD1 (Lcd1p): involved in, IDA (has input MEC1; has target end location site of DNA damage) PMID:11983176; IMP (has input MEC1; has target end location site of DNA damage) PMID:11983176
- SEC61 (translocon subunit SEC61): involved in, IEA
- RFA3 (Rfa3p): involved in, IPI with RFA2 PMID:2554144
- NBA1 (Nba1p): involved in, IMP (has input RGA1; has target end location cellular bud scar) PMID:29074565
